Organism: Caenorhabditis elegans
Source: WormBase phenotype annotations

Genes whose perturbation gives this phenotype (11):
- kca-1 (Kinesin Cargo Adaptor): (RNAi) WBPaper00033063
- cdc-25.1 (M-phase inducer phosphatase cdc-25.1): (RNAi) WBPaper00003402
- bir-1 (Chromosomal passenger complex protein bir-1): (RNAi) WBPaper00004303
- K06A5.2 (DUF389 domain membrane protein): (RNAi) WBPaper00003402
- mei-1: (allele) WBPaper00033119
- air-2 (Aurora/IPL1-related protein kinase 2): (RNAi) WBPaper00004303
- Y110A7A.9 (WD repeat-containing protein 11;WD_REPEATS_REGION domain-containing protein): (RNAi) WBPaper00033063
- dhc-1 (Dynein heavy chain, cytoplasmic): (RNAi) WBPaper00004901; (RNAi) WBPaper00033063
- car-1 (Protein LSM14 homolog car-1): (RNAi) WBPaper00026922
- cdc-48.1 (Transitional endoplasmic reticulum ATPase homolog 1): (RNAi) WBPaper00029405
- cdc-48.2 (Transitional endoplasmic reticulum ATPase homolog 2): (RNAi) WBPaper00029405

Phenotype: meiotic spindle defective early emb
Early embryos exhibit defects in the assembly, disassembly, arrangement, elongation or stabilization of the microtubule spindle during a meiotic cell cycle.
Identifier: WBPhenotype:0001343
Parent terms: is a spindle defective early emb; is a meiotic spindle defective
